SNORD11B (Homo sapiens): relations recorded in curated interaction databases

SNORD11B interacts with RNU2-1 (IntAct) [PMID 27184079].